# ZUO1

Organism: Saccharomyces cerevisiae
Source: Enrichr library PPI Hub Proteins
Set type: proteins that physically interact with the named protein or belong to its complex
Resource: http://amp.pharm.mssm.edu/X2K

Genes (135):
- AMN1 (Amn1p)
- ARP5 (actin-related protein ARP5)
- ASC1 (40S ribosomal protein RACK1 ASC1)
- ASR1 (ubiquitin-protein ligase ASR1)
- ATP14 (F1F0 ATP synthase subunit h)
- BEM2 (GTPase-activating protein BEM2)
- BFA1 (Bfa1p)
- BLM10 (proteasome activator BLM10)
- BRE5 (Bre5p)
- BUD14 (protein phosphatase regulator BUD14)
- BZZ1 (Bzz1p)
- CKB2 (casein kinase 2 regulatory subunit CKB2)
- COG8 (Golgi transport complex subunit COG8)
- CPS1 (Gly-Xaa carboxypeptidase)
- CRH1 (transglycosylase)
- CWC21 (U2-type spliceosomal complex subunit CWC21)
- DPL1 (sphinganine-1-phosphate aldolase DPL1)
- EAF3 (Eaf3p)
- EAF7 (Eaf7p)
- ECM2 (Pre-mRNA-splicing factor ECM2)
- EFB1 (translation elongation factor 1 subunit beta)
- ELF1 (Elf1p)
- EMP24 (Emp24p)
- END3 (End3p)
- FCP1 (protein serine/threonine phosphatase)
- FCY1 (cytosine deaminase)
- FOL3 (dihydrofolate synthase)
- FUN30 (DNA-dependent ATPase FUN30)
- GET4 (protein GET4)
- GIR2 (Gir2p)
- GPB1 (Gpb1p)
- GPD2 (glycerol-3-phosphate dehydrogenase (NAD(+)) GPD2)
- HCA4 (RNA-dependent ATPase HCA4)
- IES1 (Ies1p)
- IMD2 (IMP dehydrogenase IMD2)
- IME2 (protein kinase IME2)
- INO80 (chromatin-remodeling ATPase INO80)
- IWR1 (Iwr1p)
- KAP95 (karyopherin beta)
- KIN3 (serine/threonine protein kinase KIN3)
- LYS4 (homoaconitate hydratase LYS4)
- MCH1 (Mch1p)
- MET12 (methylenetetrahydrofolate reductase (NAD(P)H) MET12)
- MET18 (Met18p)
- MIC60 (Mic60p)
- MIS1 (trifunctional formate-tetrahydrofolate ligase/methenyltetrahydrofolate cyclohydrolase/methylenetetrahydrofolate dehydrogenase MIS1)
- MPS1 (serine/threonine/tyrosine protein kinase MPS1)
- MRPS5 (mitochondrial 37S ribosomal protein uS5m MRPS5)
- NAB3 (Nab3p)
- NAT1 (peptide alpha-N-acetyltransferase complex A subunit NAT1)
- NOP7 (mRNA-binding ribosome synthesis protein NOP7)
- NTR2 (Ntr2p)
- OAF1 (oleate-activated transcription factor OAF1)
- ORC1 (origin recognition complex subunit 1)
- PAF1 (Paf1p)
- PDS1 (securin)
- PFS2 (cleavage polyadenylation factor subunit PFS2)
- PGK1 (phosphoglycerate kinase)
- PMP1 (proteolipid ATPase)
- POL30 (proliferating cell nuclear antigen)
- PRP21 (Prp21p)
- PUF6 (Puf6p)
- RAD16 (DNA repair protein RAD16)
- RAP1 (DNA-binding transcription factor RAP1)
- RET1 (DNA-directed RNA polymerase III core subunit RET1)
- RFA1 (replication factor A subunit protein RFA1)
- RIO1 (protein kinase RIO1)
- RIT1 (tRNA A64-2'-O-ribosylphosphate transferase)
- RKI1 (ribose-5-phosphate isomerase RKI1)
- RPA12 (DNA-directed RNA polymerase I core subunit RPA12)
- RPL12A (60S ribosomal protein uL11 RPL12A)
- RPL16A (60S ribosomal protein uL13 RPL16A)
- RPL20A (60S ribosomal protein eL20 RPL20A)
- RPL25 (60S ribosomal protein uL23 RPL25)
- RPL27A (60S ribosomal protein eL27 RPL27A)
- RPL3 (60S ribosomal protein uL3 RPL3)
- RPL30 (60S ribosomal protein eL30 RPL30)
- RPL4A (60S ribosomal protein uL4 RPL4A)
- RPL4B (60S ribosomal protein uL4 RPL4B)
- RPL5 (60S ribosomal protein uL18 RPL5)
- RPL9A (60S ribosomal protein uL6 RPL9A)
- RPM2 (ribonuclease P)
- RPS0A (40S ribosomal protein uS2 RPS0A)
- RPS11A (40S ribosomal protein uS17 RPS11A)
- RPS13 (40S ribosomal protein uS15 RPS13)
- RPS19A (40S ribosomal protein eS19 RPS19A)
- RPS21A (40S ribosomal protein eS21 RPS21A)
- RPS3 (40S ribosomal protein uS3 RPS3)
- RPS30A (40S ribosomal protein eS30 RPS30A)
- RPS4A (40S ribosomal protein eS4 RPS4A)
- RPS5 (40S ribosomal protein uS7 RPS5)
- RPS7A (40S ribosomal protein eS7 RPS7A)
- RPS9B (40S ribosomal protein uS4 RPS9B)
- RRP5 (Rrp5p)
- SAP30 (Sap30p)
- SAY1 (steryl deacetylase)
- SCP160 (Scp160p)
- SGD1 (Sgd1p)
- SGF73 (deubiquitination module subunit SGF73)
- SGV1 (cyclin-dependent serine/threonine protein kinase SGV1)
- SHC1 (Shc1p)
- SIR3 (chromatin-silencing protein SIR3)
- SIZ1 (SUMO ligase SIZ1)
- SKI3 (SKI complex subunit tetratricopeptide repeat protein SKI3)
- SLD5 (DNA replication protein SLD5)
- SMT3 (SUMO family protein SMT3)
- SNU66 (U4/U6-U5 snRNP complex subunit SNU66)
- SOK1 (Sok1p)
- SRB4 (Srb4p)
- SSB1 (Hsp70 family ATPase SSB1)
- SSB2 (Hsp70 family ATPase SSB2)
- SSE1 (adenyl-nucleotide exchange factor SSE1)
- SSZ1 (ribosome-associated complex protein SSZ1)
- SUP45 (translation termination factor eRF1)
- SWI3 (Swi3p)
- TAF12 (Taf12p)
- TEF1 (translation elongation factor EF-1 alpha)
- TEF4 (translation elongation factor EF1B gamma)
- TGL5 (triacylglycerol lipase)
- TIF4631 (translation initiation factor eIF4G)
- TMA46 (translation machinery-associated protein TMA46)
- TOM1 (E3 ubiquitin-protein ligase TOM1)
- TRL1 (tRNA ligase)
- TRM1 (tRNA (guanine26-N2)-dimethyltransferase)
- TRZ1 (tRNase Z)
- UBP12 (putative ubiquitin-specific protease UBP12)
- ULP2 (SUMO protease ULP2)
- UTP21 (rRNA-processing protein UTP21)
- VHS3 (phosphopantothenoylcysteine decarboxylase complex subunit VHS3)
- VOA1 (Voa1p)
- VPS72 (Vps72p)
- YNG2 (histone acetyltransferase YNG2)
- YPT6 (Rab family GTPase YPT6)
- ZUO1 (zuotin)
- ZWF1 (glucose-6-phosphate dehydrogenase)
